microRNA family: miR-505-3p.1
Species: Mus musculus
Database: TargetScan Mouse
Method: predicted from conserved seed matches in 3' UTRs; 8mer sites are usually the strongest, then 7mer-m8 and 7mer-A1

Predicted targets whose best site is 7mer-1a (19):
- Bend4 (BEN domain containing 4)
- C130026L21Rik (RIKEN cDNA C130026L21 gene)
- Col15a1 (collagen, type XV, alpha 1)
- Csnk1a1 (casein kinase 1, alpha 1)
- Cuedc2 (CUE domain containing 2)
- Ep300 (E1A binding protein p300)
- Fga (fibrinogen alpha chain)
- Fnip2 (folliculin interacting protein 2)
- Gpc6 (glypican 6)
- Mef2d (myocyte enhancer factor 2D)
- Morf4l1 (mortality factor 4 like 1)
- Nrip3 (nuclear receptor interacting protein 3)
- Ptbp2 (polypyrimidine tract binding protein 2)
- Septin11 (septin 11)
- Slc4a8 (solute carrier family 4 (anion exchanger), member 8)
- Sp4 (trans-acting transcription factor 4)
- Tenm4 (teneurin transmembrane protein 4)
- Ywhaq (tyrosine 3-monooxygenase/tryptophan 5-monooxygenase activation protein theta)
- Zbtb1 (zinc finger and BTB domain containing 1)

Predicted targets whose best site is 7mer-m8 (86):
- Samtor (S-adenosylmethionine sensor upstream of mTORC1)
- Mmp16 (matrix metallopeptidase 16)
- Bcl11b (B cell leukemia/lymphoma 11B)
- 2510009E07Rik (RIKEN cDNA 2510009E07 gene)
- H3f3b (H3.3 histone B)
- Dnajc5 (DnaJ heat shock protein family (Hsp40) member C5)
- Eif3a (eukaryotic translation initiation factor 3, subunit A)
- Apoo (apolipoprotein O)
- Flrt3 (fibronectin leucine rich transmembrane protein 3)
- Bnc2 (basonuclin zinc finger protein 2)
- Nkain2 (Na+/K+ transporting ATPase interacting 2)
- Pcmtd1 (protein-L-isoaspartate (D-aspartate) O-methyltransferase domain containing 1)
- Dennd5b (DENN domain containing 5B)
- Gid4 (GID complex subunit 4, VID24 homolog)
- Nrg1 (neuregulin 1)
- Tmem219 (transmembrane protein 219)
- Eif1ax (eukaryotic translation initiation factor 1A, X-linked)
- Meis1 (Meis homeobox 1)
- Mgat4a (mannoside acetylglucosaminyltransferase 4, isoenzyme A)
- Pbx2 (pre B cell leukemia homeobox 2)
- Orc4 (origin recognition complex, subunit 4)
- Lrp1b (low density lipoprotein-related protein 1B)
- Usp7 (ubiquitin specific peptidase 7)
- Dpp6 (dipeptidylpeptidase 6)
- Foxn3 (forkhead box N3)
- Ptk2 (PTK2 protein tyrosine kinase 2)
- 1700012B09Rik (RIKEN cDNA 1700012B09 gene)
- Pim2 (Pim2, proto-oncogene, serine/threonine kinase)
- Epn2 (epsin 2)
- E2f5 (E2F transcription factor 5)
- Chsy3 (chondroitin sulfate synthase 3)
- Spty2d1 (SPT2 chromatin protein domain containing 1)
- Chd2 (chromodomain helicase DNA binding protein 2)
- Rnf115 (ring finger protein 115)
- Plk2 (polo like kinase 2)
- Creb1 (cAMP responsive element binding protein 1)
- Ywhag (tyrosine 3-monooxygenase/tryptophan 5-monooxygenase activation protein, gamma polypeptide)
- Tcp1 (t-complex protein 1)
- Crebrf (CREB3 regulatory factor)
- Kif1c (kinesin family member 1C)
- Il11 (interleukin 11)
- Arfgef3 (ARFGEF family member 3)
- Slitrk4 (SLIT and NTRK-like family, member 4)
- Tshz3 (teashirt zinc finger family member 3)
- Kctd10 (potassium channel tetramerisation domain containing 10)
- Cyp46a1 (cytochrome P450, family 46, subfamily a, polypeptide 1)
- Hspa4l (heat shock protein 4 like)
- Lpar1 (lysophosphatidic acid receptor 1)
- Rnf138 (ring finger protein 138)
- Maged1 (MAGE family member D1)
- Runx2 (runt related transcription factor 2)
- Cysltr2 (cysteinyl leukotriene receptor 2)
- Hif3a (hypoxia inducible factor 3, alpha subunit)
- Tex261 (testis expressed gene 261)
- Ikbkb (inhibitor of kappaB kinase beta)
- Hkdc1 (hexokinase domain containing 1)
- Map3k3 (mitogen-activated protein kinase kinase kinase 3)
- Csnk2a2 (casein kinase 2, alpha prime polypeptide)
- Fgf18 (fibroblast growth factor 18)
- Rbm27 (RNA binding motif protein 27)
- Pfkfb4 (6-phosphofructo-2-kinase/fructose-2,6-biphosphatase 4)
- Macir (macrophage immunometabolism regulator)
- Ano6 (anoctamin 6)
- Csnk1d (casein kinase 1, delta)
- Apbb2 (amyloid beta precursor protein binding family B member 2)
- Glce (glucuronyl C5-epimerase)
- Foxj3 (forkhead box J3)
- Edem3 (ER degradation enhancer, mannosidase alpha-like 3)
- 9330159F19Rik (RIKEN cDNA 9330159F19 gene)
- Schip1 (schwannomin interacting protein 1)
- Celf1 (CUGBP, Elav-like family member 1)
- Son (Son DNA binding protein)
- Slc30a7 (solute carrier family 30 (zinc transporter), member 7)
- Fstl4 (follistatin-like 4)
- Vmp1 (vacuole membrane protein 1)
- Saal1 (serum amyloid A-like 1)
- Cpeb2 (cytoplasmic polyadenylation element binding protein 2)
- Zfp462 (zinc finger protein 462)
- Scaper (S phase cyclin A-associated protein in the ER)
- Celf5 (CUGBP, Elav-like family member 5)
- Nucks1 (nuclear casein kinase and cyclin-dependent kinase substrate 1)
- Tbx5 (T-box 5)
- Prpf40a (pre-mRNA processing factor 40A)
- Tm9sf2 (transmembrane 9 superfamily member 2)
- Mkln1 (muskelin 1, intracellular mediator containing kelch motifs)
- Ptp4a2 (protein tyrosine phosphatase 4a2)

Predicted targets whose best site is 8mer (148):
- Pbx3 (pre B cell leukemia homeobox 3)
- Nrg2 (neuregulin 2)
- Fyttd1 (forty-two-three domain containing 1)
- Cap1 (cyclase associated actin cytoskeleton regulatory protein 1)
- Hmgb1 (high mobility group box 1)
- Psmf1 (proteasome (prosome, macropain) inhibitor subunit 1)
- Dph2 (DPH2 homolog)
- Mfsd12 (major facilitator superfamily domain containing 12)
- Zfp292 (zinc finger protein 292)
- Usp32 (ubiquitin specific peptidase 32)
- Ankrd13c (ankyrin repeat domain 13c)
- Slc4a3 (solute carrier family 4 (anion exchanger), member 3)
- Flvcr2 (feline leukemia virus subgroup C cellular receptor 2)
- Mdm4 (MDM4 regulator of p53)
- Srsf11 (serine and arginine-rich splicing factor 11)
- Samd8 (sterile alpha motif domain containing 8)
- Dnah7b (dynein, axonemal, heavy chain 7B)
- Syt2 (synaptotagmin II)
- Wnt7b (WNT family member 7B)
- Gid8 (GID complex subunit 8)
- Slc8a1 (solute carrier family 8 (sodium/calcium exchanger), member 1)
- Nhej1 (non-homologous end joining factor 1)
- Hnrnpm (heterogeneous nuclear ribonucleoprotein M)
- 2810459M11Rik (RIKEN cDNA 2810459M11 gene)
- Slc8a3 (solute carrier family 8 (sodium/calcium exchanger), member 3)
- Msantd4 (Myb/SANT-like DNA-binding domain containing 4 with coiled-coils)
- Pnn (pinin)
- Nova1 (NOVA alternative splicing regulator 1)
- Krt7 (keratin 7)
- 4930503B20Rik
- Nipal1 (NIPA-like domain containing 1)
- Fam117b (family with sequence similarity 117, member B)
- Plet1 (placenta expressed transcript 1)
- Myo6 (myosin VI)
- Slc16a12 (solute carrier family 16 (monocarboxylic acid transporters), member 12)
- Gabrg1 (gamma-aminobutyric acid type A receptor subunit gamma 1)
- Plekhm3 (pleckstrin homology and RUN domain containing M3)
- Vgll3 (vestigial like family member 3)
- Ppp1r21 (protein phosphatase 1, regulatory subunit 21)
- Bbx (bobby sox HMG box containing)
- Cacnb4 (calcium channel, voltage-dependent, beta 4 subunit)
- Cbx5 (chromobox 5)
- Sass6 (SAS-6 centriolar assembly protein)
- Rbms3 (RNA binding motif, single stranded interacting protein)
- Cbfa2t2 (CBFA2/RUNX1 translocation partner 2)
- Nck2 (non-catalytic region of tyrosine kinase adaptor protein 2)
- Atg12 (autophagy related 12)
- Ubr2 (ubiquitin protein ligase E3 component n-recognin 2)
- Ankrd40cl (ANKRD40 C-terminal like)
- Ubr5 (ubiquitin protein ligase E3 component n-recognin 5)
- Slc6a20b (solute carrier family 6 (neurotransmitter transporter), member 20B)
- Adgre5 (adhesion G protein-coupled receptor E5)
- Otud5 (OTU domain containing 5)
- Fam199x (family with sequence similarity 199, X-linked)
- Colec10 (collectin sub-family member 10)
- Tspan33 (tetraspanin 33)
- Fmn1 (formin 1)
- Cep44 (centrosomal protein 44)
- Myt1l (myelin transcription factor 1-like)
- Enpp1 (ectonucleotide pyrophosphatase/phosphodiesterase 1)
- Aqp4 (aquaporin 4)
- Pafah1b1 (platelet-activating factor acetylhydrolase, isoform 1b, subunit 1)
- Sox6 (SRY (sex determining region Y)-box 6)
- Rfx4 (regulatory factor X, 4 (influences HLA class II expression))
- Kit (Kit proto-oncogene receptor tyrosine kinase)
- Kctd12 (potassium channel tetramerisation domain containing 12)
- Sox7 (SRY (sex determining region Y)-box 7)
- Nsg2 (neuron specific gene family member 2)
- Plekhb2 (pleckstrin homology domain containing B2)
- Phactr1 (phosphatase and actin regulator 1)
- Plxdc2 (plexin domain containing 2)
- Hal (histidine ammonia lyase)
- Nr4a3 (nuclear receptor subfamily 4, group A, member 3)
- Ntrk3 (neurotrophic tyrosine kinase, receptor, type 3)
- Dhdds (dehydrodolichyl diphosphate synthase)
- Mzt1 (mitotic spindle organizing protein 1)
- Nxph1 (neurexophilin 1)
- Hycc2 (hyccin PI4KA lipid kinase complex subunit 2)
- Ccdc178 (coiled coil domain containing 178)
- Cnih1 (cornichon family AMPA receptor auxiliary protein 1)
- Tle4 (transducin-like enhancer of split 4)
- Atp12a (ATPase, H+/K+ transporting, nongastric, alpha polypeptide)
- Abcb7 (ATP-binding cassette, sub-family B member 7)
- Ldoc1 (regulator of NFKB signaling)
- Ror1 (receptor tyrosine kinase-like orphan receptor 1)
- Rab8b (RAB8B, member RAS oncogene family)
- Fst (follistatin)
- Filip1l (filamin A interacting protein 1-like)
- Oxgr1 (oxoglutarate (alpha-ketoglutarate) receptor 1)
- Mier1 (MEIR1 treanscription regulator)
- Maml3 (mastermind like transcriptional coactivator 3)
- Arid4b (AT-rich interaction domain 4B)
- Pde12 (phosphodiesterase 12)
- Hmg20a (high mobility group 20A)
- Zc3h12b (zinc finger CCCH-type containing 12B)
- Elp1 (elongator complex protein 1)
- Amot (angiomotin)
- Skida1 (SKI/DACH domain containing 1)
- Zyg11b (zyg-ll family member B, cell cycle regulator)
- Arhgap42 (Rho GTPase activating protein 42)
- Mycn (Mycn proto-oncogene, bHLH transcription factor)
- Myh10 (myosin, heavy polypeptide 10, non-muscle)
- Fbxl17 (F-box and leucine-rich repeat protein 17)
- Dctn4 (dynactin 4)
- Bicd1 (BICD cargo adaptor 1)
- Itga2 (integrin alpha 2)
- Fmr1 (fragile X messenger ribonucleoprotein 1)
- Gpm6a (glycoprotein m6a)
- Ebag9 (estrogen receptor-binding fragment-associated gene 9)
- Pabir2 (PABIR family member 2)
- Crim1 (cysteine rich transmembrane BMP regulator 1)
- Senp7 (SUMO1/sentrin specific peptidase 7)
- Eif2s2 (eukaryotic translation initiation factor 2 subunit 2 beta)
- Btrc (beta-transducin repeat containing protein)
- Dhx15 (DEAH-box helicase 15)
- Prdm11 (PR domain containing 11)
- Znrf3 (zinc and ring finger 3)
- 0610030E20Rik (RIKEN cDNA 0610030E20 gene)
- Canx (calnexin)
- Ankrd40 (ankyrin repeat domain 40)
- Cyth1 (cytohesin 1)
- Opcml (opioid binding protein/cell adhesion molecule-like)
- Ppargc1b (peroxisome proliferative activated receptor, gamma, coactivator 1 beta)
- Glyr1 (glyoxylate reductase 1 homolog (Arabidopsis))
- Abl2 (ABL proto-oncogene 2, non-receptor tyrosine kinase)
- Ttll4 (tubulin tyrosine ligase-like family, member 4)
- Cadm1 (cell adhesion molecule 1)
- Chmp4c (charged multivesicular body protein 4C)
- Nap1l1 (nucleosome assembly protein 1-like 1)
- Lrrfip1 (leucine rich repeat (in FLII) interacting protein 1)
- Fbxo32 (F-box protein 32)
- Tmod2 (tropomodulin 2)
- Tnfsf11 (tumor necrosis factor (ligand) superfamily, member 11)
- Sema3a (sema domain, immunoglobulin domain (Ig), short basic domain, secreted, (semaphorin) 3A)
- Fbxo47 (F-box protein 47)
- Satb1 (special AT-rich sequence binding protein 1)
- Prkag2 (protein kinase, AMP-activated, gamma 2 non-catalytic subunit)
- Def8 (differentially expressed in FDCP 8)
- Nol7 (nucleolar protein 7)
- Spindoc (spindlin interactor and repressor of chromatin binding)
- Tmem59l (transmembrane protein 59-like)
- Paox (polyamine oxidase (exo-N4-amino))
- Marchf5 (membrane associated ring-CH-type finger 5)
- Sptssa (serine palmitoyltransferase, small subunit A)
- Nr6a1 (nuclear receptor subfamily 6, group A, member 1)
- Ublcp1 (ubiquitin-like domain containing CTD phosphatase 1)
- Ndufb9 (NADH:ubiquinone oxidoreductase subunit B9)
- Sap25 (Sin3A associated protein 25)
